Organism: Homo sapiens
Source: DisGeNET, all sources
Class: Neoplastic Process

Score 0.3 or more (3):
CSF3 BCL2 TNF

Score 0.1 to 0.3 (4):
APC, EWSR1, NAB2, STAT6

Score below 0.1, mostly text-mined (138):
- MDM2 (MDM2 proto-oncogene)
- TP53 (tumor protein p53)
- CTNNB1 (catenin beta 1)
- EGFR (epidermal growth factor receptor)
- ALK (ALK receptor tyrosine kinase)
- CDK4 (cyclin dependent kinase 4)
- CDKN2A (cyclin dependent kinase inhibitor 2A)
- FOXO1 (forkhead box O1)
- FUS (FUS DNA/RNA binding protein)
- GLI1 (GLI family zinc finger 1)
- MUC4 (mucin 4, cell surface associated)
- POU5F1 (POU class 5 homeobox 1)
- SMARCB1 (SWI/SNF related BAF chromatin remodeling complex subunit B1)
- SS18 (SS18 subunit of BAF chromatin remodeling complex)
- SYT1 (synaptotagmin 1)
- TLE1 (TLE family member 1, transcriptional corepressor)
- ACTB (actin beta)
- BRAF (B-Raf proto-oncogene, serine/threonine kinase)
- CD34 (CD34 molecule)
- ERBB2 (erb-b2 receptor tyrosine kinase 2)
- NF1 (neurofibromin 1)
- NFATC2 (nuclear factor of activated T cells 2)
- NTRK3 (neurotrophic receptor tyrosine kinase 3)
- PAX3 (paired box 3)
- PDGFB (platelet derived growth factor subunit B)
- PDGFRB (platelet derived growth factor receptor beta)
- ABCB1 (ATP binding cassette subfamily B member 1)
- RB1 (RB transcriptional corepressor 1)
- TSPAN31 (tetraspanin 31)
- SSX2 (SSX family member 2)
- STAT3 (signal transducer and activator of transcription 3)
- TERT (telomerase reverse transcriptase)
- CIC (capicua transcriptional repressor)
- NANS (N-acetylneuraminate synthase)
- ANO1 (anoctamin 1)
- CREB3L2 (cAMP responsive element binding protein 3 like 2)
- POU5F1P3 (POU class 5 homeobox 1 pseudogene 3)
- POU5F1P4 (POU class 5 homeobox 1 pseudogene 4)
- DUX4 (double homeobox 4)
- ACVRL1 (activin A receptor like type 1)
- AKT1 (AKT serine/threonine kinase 1)
- AKT2 (AKT serine/threonine kinase 2)
- BMI1 (BMI1 proto-oncogene, polycomb ring finger)
- CDKN1A (cyclin dependent kinase inhibitor 1A)
- CLDN4 (claudin 4)
- CREB1 (cAMP responsive element binding protein 1)
- CTAG1B (cancer/testis antigen 1B)
- CCN2 (cellular communication network factor 2)
- DES (desmin)
- DMP1 (dentin matrix acidic phosphoprotein 1)
- DSC3 (desmocollin 3)
- ERG (ETS transcription factor ERG)
- ETV1 (ETS variant transcription factor 1)
- ETV4 (ETS variant transcription factor 4)
- FGF2 (fibroblast growth factor 2)
- FGF4 (fibroblast growth factor 4)
- FLI1 (Fli-1 proto-oncogene, ETS transcription factor)
- FLII (FLII actin remodeling protein)
- FOLH1 (folate hydrolase 1)
- FOSB (FosB proto-oncogene, AP-1 transcription factor subunit)
- GNAS (GNAS complex locus)
- HGF (hepatocyte growth factor)
- HPGD (15-hydroxyprostaglandin dehydrogenase)
- IDH1 (isocitrate dehydrogenase (NADP(+)) 1)
- IFNG (interferon gamma)
- IGF1 (insulin like growth factor 1)
- IGF2 (insulin like growth factor 2)
- IL1R1 (interleukin 1 receptor type 1)
- IL6 (interleukin 6)
- JAK1 (Janus kinase 1)
- CD82 (CD82 molecule)
- KIT (KIT proto-oncogene, receptor tyrosine kinase)
- LMNA (lamin A/C)
- MAGEA4 (MAGE family member A4)
- MET (MET proto-oncogene, receptor tyrosine kinase)
- MSH2 (mutS homolog 2)
- NGFR (nerve growth factor receptor)
- NKX2-2 (NK2 homeobox 2)
- NTRK1 (neurotrophic receptor tyrosine kinase 1)
- OAT (ornithine aminotransferase)
- SERPINE1 (serpin family E member 1)
- PAX7 (paired box 7)
- PDGFRA (platelet derived growth factor receptor alpha)
- PIM1 (Pim-1 proto-oncogene, serine/threonine kinase)
- PLAG1 (PLAG1 zinc finger)
- ROS1 (ROS proto-oncogene 1, receptor tyrosine kinase)
- RPE65 (retinoid isomerohydrolase RPE65)
- S100A4 (S100 calcium binding protein A4)
- SAI1 (suppression of anchorage independence 1)
- SLPI (secretory leukocyte peptidase inhibitor)
- SMARCA1 (SNF2 related chromatin remodeling ATPase 1)
- SOX2 (SRY-box transcription factor 2)
- SOX9 (SRY-box transcription factor 9)
- SPP1 (secreted phosphoprotein 1)
- SRF (serum response factor)
- SRMS (src-related kinase lacking C-terminal regulatory tyrosine and N-terminal myristylation sites)
- SST (somatostatin)
- SSX1 (SSX family member 1)
- TCF3 (transcription factor 3)
- TFE3 (transcription factor binding to IGHM enhancer 3)
- TGFBR3 (transforming growth factor beta receptor 3)
- THBD (thrombomodulin)
- UVRAG (UV radiation resistance associated)
- HMGA2 (high mobility group AT-hook 2)
- COIL (coilin)
- TNFSF11 (TNF superfamily member 11)
- TP63 (tumor protein p63)
- CLDN6 (claudin 6)
- USP6 (ubiquitin specific peptidase 6)
- P2RX6 (purinergic receptor P2X 6)
- LONP1 (lon peptidase 1, mitochondrial)
- MED12 (mediator complex subunit 12)
- TFG (trafficking from ER to golgi regulator)
- PDPN (podoplanin)
- IGF2BP3 (insulin like growth factor 2 mRNA binding protein 3)
- IGF2BP2 (insulin like growth factor 2 mRNA binding protein 2)
- OGA (O-GlcNAcase)
- NES (nestin)
- CKAP4 (cytoskeleton associated protein 4)
- TBC1D9 (TBC1 domain family member 9)
- SATB2 (SATB homeobox 2)
- SMUG1 (single-strand-selective monofunctional uracil-DNA glycosylase 1)
- FOXP1 (forkhead box P1)
- IGHV1-12 (immunoglobulin heavy variable 1-12 (pseudogene))
- PRDM10 (PR/SET domain 10)
- SLC12A9 (solute carrier family 12 member 9)
- WDR48 (WD repeat domain 48)
- ASPSCR1 (ASPSCR1 tether for SLC2A4, UBX domain containing)
- TSGA10 (testis specific 10)
- RBM45 (RNA binding motif protein 45)
- SIK1 (salt inducible kinase 1)
- CTAG1A (cancer/testis antigen 1A)
- C3orf62 (chromosome 3 open reading frame 62)
- SSX2B (SSX family member 2B)
- TEC (tec protein tyrosine kinase)
- COMMD3-BMI1 (COMMD3-BMI1 readthrough)
- SIK1B
- H3P10 (H3 histone pseudogene 10)

Disease: Soft Tissue Neoplasms
UMLS: C0037579
